Organism: Candida albicans SC5314
Source: Gene Ontology annotations
Aspect: molecular function
Further genes annotated only to more specific terms: 723
Evidence codes: IBA biological aspect of ancestor; IEA electronic annotation; IMP mutant phenotype

Genes annotated directly (1):
- ERI1: enables, IMP PMID:39119676; IBA

Genes annotated directly: enables, IEA (5):
CAALFM_C114330WA CAALFM_C300450CA HIS5 MCD4 MCT1

GO term: transferase activity
Catalysis of the transfer of a group, e.g. a methyl group, glycosyl group, acyl group, phosphorus-containing, or other groups, from one compound (generally regarded as the donor) to another compound (generally regarded as the acceptor). Transferase is the systematic name for any enzyme of EC class 2.
Identifier: GO:0016740
Parent terms: is a catalytic activity
Child terms with annotated genes: transferase activity, transferring one-carbon groups (93); transketolase or transaldolase activity (3); acyltransferase activity (183); glycosyltransferase activity (100); transferase activity, transferring alkyl or aryl (other than methyl) groups (42); transferase activity, transferring nitrogenous groups (22); transferase activity, transferring phosphorus-containing groups (266); transferase activity, transferring sulphur-containing groups (11); glucanosyltransferase activity (6); microtubule plus end polymerase activity (1); tRNA 5-taurinomethyluridine synthase activity (1)
